Organism: Saccharomyces cerevisiae S288C
Source: Alliance of Genome Resources disease annotations
Further genes annotated only to more specific terms: 687
Evidence codes: IEA electronic annotation

Associated genes (26):
- AMD2 (putative amidase): implicated via orthology, IEA based on Faah (Rno)
- APL4 (AP-1 complex subunit gamma): implicated via orthology, IEA based on AP1G1 (Hsa)
- BCY1 (cAMP-dependent protein kinase regulatory subunit BCY1): implicated via orthology, IEA based on PRKAR1B (Hsa)
- BEM4 (Bem4p): implicated via orthology, IEA based on RAP1GDS1 (Hsa)
- CLA4 (serine/threonine protein kinase CLA4): marker via orthology, IEA based on Pak1 (Rno)
- ECM16 (ATP-dependent RNA helicase ECM16): implicated via orthology, IEA based on DHX37 (Hsa)
- ECM5 (Ecm5p): implicated via orthology, IEA based on KDM5A (Hsa)
- GID7 (glucose-induced degradation complex subunit GID7): implicated via orthology, IEA based on WDR26 (Hsa)
- HDA1 (histone deacetylase HDA1): implicated via orthology, IEA based on HDAC4 (Hsa)
- JHD2 (histone demethylase): implicated via orthology, IEA based on KDM5A (Hsa)
- PRS2 (ribose phosphate diphosphokinase subunit PRS2): implicated via orthology, IEA based on PRPS1 (Hsa)
- PRS3 (ribose phosphate diphosphokinase subunit PRS3): implicated via orthology, IEA based on PRPS1 (Hsa)
- PRS4 (ribose phosphate diphosphokinase subunit PRS4): implicated via orthology, IEA based on PRPS1 (Hsa)
- RBG1 (GTP-binding protein RBG1): implicated via orthology, IEA based on DRG1 (Hsa)
- RPN5 (proteasome regulatory particle lid subunit RPN5): implicated via orthology, IEA based on PSMD12 (Hsa)
- RPO21 (DNA-directed RNA polymerase II core subunit RPO21): implicated via orthology, IEA based on POLR2A (Hsa)
- SKM1 (putative serine/threonine protein kinase SKM1): marker via orthology, IEA based on Pak1 (Rno)
- SNP1 (U1 snRNP complex subunit SNP1): implicated via orthology, IEA based on SNRNP70 (Hsa)
- SSO1 (syntaxin): implicated via orthology, IEA based on Stx1a (Mmu)
- SSO2 (syntaxin): implicated via orthology, IEA based on Stx1a (Mmu)
- STE20 (mitogen-activated protein kinase kinase kinase kinase STE20): marker via orthology, IEA based on Pak1 (Rno)
- STE4 (G protein subunit beta): implicated via orthology, IEA based on GNB2 (Hsa)
- SWR1 (chromatin-remodeling protein SWR1): implicated via orthology, IEA based on SRCAP (Hsa)
- TRS130 (transport protein particle complex II subunit TRS130): implicated via orthology, IEA based on TRAPPC10 (Hsa)
- UBP15 (ubiquitin-specific protease UBP15): implicated via orthology, IEA based on USP7 (Hsa)
- YIF1 (protein transporter YIF1): implicated via orthology, IEA based on YIF1B (Hsa)

Disease: disease of mental health
A disease that involves a psychological or behavioral pattern generally associated with subjective distress or disability that occurs in an individual, and which are not a part of normal development or culture.
Identifier: DOID:150
Synonyms: behavior disorders; Mental Disorder; mental disorders; Psychiatric Diagnosis; severe mental disorder; severe mental disorders
Parent terms: is a brain disease
Child terms with annotated genes: developmental disorder of mental health (414); impulse control disorder (1); personality disorder (1); cognitive disorder (264); substance-related disorder (162); somatoform disorder (2); sleep disorder (22); eating disorder (1); Schizophrenia Spectrum and Other Psychotic Disorders (70); Neurodevelopmental Disorders (427); Trauma and Stressor Related Disorders (4); Motor Disorders (1)
